Organism: Caenorhabditis elegans
Source: Alliance of Genome Resources disease annotations
Evidence codes: IEA electronic annotation

Associated genes (1):
- pat-2 (Integrin alpha pat-2): implicated via orthology, IEA based on ITGAV (Hsa)

Disease: immune dysregulation, neurodevelopmental defects, and colitis
A physical disorder characterized by eye and brain abnormalities, inflammatory bowel disease, immune dysregulation, and other developmental issues that has material basis in homozygous or compound heterozygous mutation in the ITGAV gene on chromosome 2q32.
Identifier: DOID:0070720
Synonyms: IDNDC
Parent terms: is a autosomal recessive disease; is a physical disorder
